# response to hydrogen peroxide

Organism: Bos taurus
Source: Gene Ontology annotations
Aspect: biological process
Evidence codes: IBA biological aspect of ancestor; IEA electronic annotation; ISA sequence alignment; ISS sequence or structural similarity

Any process that results in a change in state or activity of a cell or an organism (in terms of movement, secretion, enzyme production, gene expression, etc.) as a result of a hydrogen peroxide (H2O2) stimulus.

Genes annotated directly (6):
- CAT (catalase): involved in, IBA
- FKBP1B (FKBP prolyl isomerase 1B): involved in, ISA PMID:12508222
- GPX1 (glutathione peroxidase 1): involved in, IBA; IEA
- PRDX3 (peroxiredoxin 3): involved in, IEA
- SIRT1 (sirtuin 1): involved in, IEA
- SOD1 (superoxide dismutase 1): involved in, ISS

Further genes annotated to more specific terms (29):
A0AAF6YHR7, ABL1, ANKZF1, AQP1, CYP1B1, ECT2, EDN1, FABP1, HDAC6, IL6, MAPK13, MAPK7, NET1, NFE2L2, OSER1, PARK7, PLEKHA1, PPEF2, PPIF, PRKCD, RELA, RHOB, RIPK1, RIPK3, SETX,
TNFAIP3, TRPA1, TRPM2, ZNF580

Identifier: GO:0042542
Parent terms: is a response to reactive oxygen species
Child terms with annotated genes: detoxification of hydrogen peroxide (1); cellular response to hydrogen peroxide (30)
